# congenital muscular dystrophy due to LMNA mutation

Organism: Rattus norvegicus
Source: Alliance of Genome Resources disease annotations
Evidence codes: IEA electronic annotation

A congenital muscular dystrophy characterized by autosomal dominant inheritance that has material basis in heterozygous mutation in the LMNA gene on chromosome 1q22.

Associated genes (3):
- Lmnb2 (lamin B2): implicated via orthology, IEA based on LamC (Dme)
- Lmna (lamin A/C): implicated via orthology, IEA based on LMNA (Hsa), LamC (Dme), Lmna (Mmu)
- Lmnb1 (lamin B1): implicated via orthology, IEA based on LamC (Dme)

Identifier: DOID:0110640
Synonyms: congenital muscular dystrophy LMNA-related; L-CMD; Mdcl
Parent terms: is a congenital muscular dystrophy; is a autosomal dominant disease; is a Laminopathies
